Disease: familial cold autoinflammatory syndrome 2
Species: Danio rerio
Database: Alliance of Genome Resources disease annotations
Description: A familial cold autoinflammatory syndrome characterized by autosomal dominant inheritance that has material basis in heterozygous mutation in the NLRP12 gene on chromosome 19q13.
Identifier: DOID:0090063
Synonyms: FCAS2; NLRP12-associated hereditary periodic fever syndrome; NLRP12-related condition
Parent terms: is a autosomal dominant disease; is a familial cold autoinflammatory syndrome
Evidence codes: IEA electronic annotation

Associated genes (32):
- nlrc11 (NLR family, CARD domain containing 11): implicated via orthology, IEA based on NLRP12 (Hsa)
- nlrc7 (NLR family CARD domain containing 7): implicated via orthology, IEA based on NLRP12 (Hsa)
- nlrc8 (NLR family CARD domain containing 8): implicated via orthology, IEA based on NLRP12 (Hsa)
- nlrc9 (NLR family CARD domain containing 9): implicated via orthology, IEA based on NLRP12 (Hsa)
- nlrp12l (NLR family pyrin domain containing 12-like): implicated via orthology, IEA based on NLRP12 (Hsa)
- nlrp3l2 (NLR family pyrin domain containing 3-like 2): implicated via orthology, IEA based on NLRP12 (Hsa)
- rnh1 (ribonuclease/angiogenin inhibitor 1): implicated via orthology, IEA based on NLRP12 (Hsa)
- si:ch211-133h13.1 (si:ch211-133h13.1): implicated via orthology, IEA based on NLRP12 (Hsa)
- si:ch211-149a19.3 (si:ch211-149a19.3): implicated via orthology, IEA based on NLRP12 (Hsa)
- si:ch211-181d7.1 (si:ch211-181d7.1): implicated via orthology, IEA based on NLRP12 (Hsa)
- si:ch211-181d7.2 (si:ch211-181d7.2): implicated via orthology, IEA based on NLRP12 (Hsa)
- si:ch211-187g4.1 (si:ch211-187g4.1): implicated via orthology, IEA based on NLRP12 (Hsa)
- si:ch211-196h16.5 (si:ch211-196h16.5): implicated via orthology, IEA based on NLRP12 (Hsa)
- si:ch211-207e19.2 (si:ch211-207e19.2): implicated via orthology, IEA based on NLRP12 (Hsa)
- si:ch211-226o13.1 (si:ch211-226o13.1): implicated via orthology, IEA based on NLRP12 (Hsa)
- si:ch211-76m11.3 (si:ch211-76m11.3): implicated via orthology, IEA based on NLRP12 (Hsa)
- si:ch73-24k9.2 (si:ch73-24k9.2): implicated via orthology, IEA based on NLRP12 (Hsa)
- si:ch73-286h23.3 (si:ch73-286h23.3): implicated via orthology, IEA based on NLRP12 (Hsa)
- si:dkey-11n14.1 (si:dkey-11n14.1): implicated via orthology, IEA based on NLRP12 (Hsa)
- si:dkey-121n8.5 (si:dkey-121n8.5): implicated via orthology, IEA based on NLRP12 (Hsa)
- si:dkey-121n8.7 (si:dkey-121n8.7): implicated via orthology, IEA based on NLRP12 (Hsa)
- si:dkey-165e24.1 (si:dkey-165e24.1): implicated via orthology, IEA based on NLRP12 (Hsa)
- si:dkey-230i18.2 (si:dkey-230i18.2): implicated via orthology, IEA based on NLRP12 (Hsa)
- si:dkey-23k10.2 (si:dkey-23k10.2): implicated via orthology, IEA based on NLRP12 (Hsa)
- si:dkey-26m3.3 (si:dkey-26m3.3): implicated via orthology, IEA based on NLRP12 (Hsa)
- si:dkey-71l4.3 (si:dkey-71l4.3): implicated via orthology, IEA based on NLRP12 (Hsa)
- si:dkey-71l4.4 (si:dkey-71l4.4): implicated via orthology, IEA based on NLRP12 (Hsa)
- si:dkey-7i4.1 (si:dkey-7i4.1): implicated via orthology, IEA based on NLRP12 (Hsa)
- si:dkey-82i20.1 (si:dkey-82i20.1): implicated via orthology, IEA based on NLRP12 (Hsa)
- si:dkeyp-100h4.1 (si:dkeyp-100h4.1): implicated via orthology, IEA based on NLRP12 (Hsa)
- si:dkeyp-15a6.2 (si:dkeyp-15a6.2): implicated via orthology, IEA based on NLRP12 (Hsa)
- si:dkeyp-77c4.1 (si:dkeyp-77c4.1): implicated via orthology, IEA based on NLRP12 (Hsa)
